microRNA set: MAGED4
Species: Homo sapiens
Database: miEAA, miRTarBase mature

microRNAs (1):
- hsa-miR-335-5p
